GO term: thiamine pyrophosphate transmembrane transport
Species: Caenorhabditis elegans
Database: Gene Ontology annotations
Description: The process in which thiamine pyrophosphate is transported across a membrane.
Identifier: GO:0030974
Synonyms: thiamin diphosphate transport; thiamin pyrophosphate transport; thiamine diphosphate transport; TPP transport
Parent terms: is a quaternary ammonium group transport; is a organophosphate ester transport; is a thiamine transmembrane transport
Aspect: biological process
Evidence codes: IBA biological aspect of ancestor

Genes annotated directly (1):
- hpo-12 (Mitochondrial thiamine pyrophosphate carrier): involved in, IBA
